Organism: Mus musculus (genes given as human orthologs)
Source: Harmonizome dataset MPO Gene-Phenotype Associations
Set type: phenotype
Association: gene-phenotype associations from phenotyping studies of knockout mice
Measurement: association by various assays depending on phenotype

Genes (18):
ADORA2A, ALDH2, CACNA1B, DRD2, DRD3, DRD4, FYN, GRIN1, HTR6, NPY1R, POMC, PPP1R1B, PRKCG, SLC29A1, SLC6A1, TAOK2, TRPV1, UNC79

Set: abnormal behavioral response to alcohol
any anomaly in the behavioral response induced by alcohol, such as induced hyperactivity or stereotypic behavior (Mammalian Phenotype Ontology, MP_0020157)
Link: http://www.informatics.jax.org/searches/Phat.cgi?id=MP:0020157
